Organism: Bos taurus
Source: Gene Ontology annotations
Aspect: molecular function
Evidence codes: IEA electronic annotation; ISS sequence or structural similarity

Genes annotated directly (5):
- TBXAS1 (thromboxane A synthase 1): enables, IEA; ISS
- CYP1A1 (cytochrome P450 family 1 subfamily A member 1): enables, IEA
- PTGIS (prostaglandin I2 synthase): enables, IEA; ISS
- CYP1A2 (cytochrome P450 family 1 subfamily A member 2): enables, IEA
- ALOX15 (arachidonate 15-lipoxygenase): enables, IEA

GO term: hydroperoxy icosatetraenoate dehydratase activity
A hydroperoxy icosatetraenoate = an oxoicosatetraenoate + H2O.
Identifier: GO:0106256
Parent terms: is a hydro-lyase activity
